SLC2A6 (Homo sapiens): relations recorded in MSigDB transcription factor motif sets

SLC2A6 has its expression controlled by LEF1; SP1.